Organism: Homo sapiens
Source: Enrichr library Rare Diseases AutoRIF Gene Lists
Set type: genes associated with a disease
Resource: https://amp.pharm.mssm.edu/geneshot/

Genes (204):
HMOX1, AGT, CETP, CDC73, CXCL10, SPN, TXK, BCL2L1, GRP, SH2D1A, WT1, ARID3A, CD40LG, RAG2, NFATC1, ITK, DOCK8, TNFRSF13B, CSF3R, CASP8, CXCL12, FOXP3, TREM1, HCK, CD5,
NODAL, PAX5, CCL22, CD80, MARS1, RET, TLR6, CD33, CD40, INS, PIK3R1, NFE2L2, CD27, NMS, SH3BP5, CR1, TIMM8A, STAT3, IL18, VPREB1, PRKN, KIN, IRAK4, SP3, SRC,
BTK, IKBKG, TNFSF11, CR2, IL17C, GAPDH, PGD, GLA, CD28, ELF4, KIT, PGK1, BCR, LAT, CD79A, SELL, CFLAR, BAD, CCR7, GRB2, TG, IKBKE, AFP, SERPING1, HLA-A,
CD14, CXCL13, CA2, CD44, PIK3CD, MSC, SPIB, MAPK8, IL10, LCK, PALM, LCAT, ANKRD54, CRP, CD79B, C3, CD37, PIN1, CAPS, ZAP70, FYN, FCGRT, FES, IL21R, TRIO,
SYK, FAS, DRP2, LRBA, CD24, JAK3, IGHD, ACTB, CAPS2, SP1, TLR7, XBP1, TYROBP, ADM, BTG1, ZAN, SRI, IKBKB, NLRP3, CD4, MAL, PREB, CYP1B1, TAF7, TIRAP,
TLE5, ARHGEF1, CD34, FGF2, APCS, CD38, CHUK, CD22, TBX21, SAG, TEC, GAA, CXCR5, CSK, TLR8, FADD, BLNK, PI3, PML, NFKBIA, RAG1, CD2, ICOS, KARS1, IGHM,
EMB, NOG, FYB1, SCT, TNF, TLR3, TLR4, NUCLEOLIN, TNFSF13B, IL2RG, HSP90B1, HEBP1, LEF1, CD86, CD63, TAF7L, NLRP1, RELA, ABO, IBTK, FGD1, MCC, REN, APOA1, HP,
APC, IL13, CBL, NARS1, C5, LYN, CBS, PIP, MYD88, CASP1, MPO, C2, COIL, SLC2A1, BMX, CD83, TLR2, TLR9, AGA, CYBA, CD19, LTK, TYR, XG, IGLL1,
RHO, CYBB, CD69, STAT1

Gene list: X-linked agammaglobulinemia
